Phenotype: normal protein localization to kinetochore during mitotic spindle assembly checkpoint signaling
Species: Schizosaccharomyces pombe
Database: PomBase single-locus phenotype annotations
Description: A cell phenotype observed in the vegetative growth phase of the life cycle in which the localization of a protein to the kinetochore of a chromosome is normal during mitotic spindle assembly checkpoint signaling.
Identifier: FYPO:0007890
Parent terms: is a normal protein localization to kinetochore during vegetative growth

Genes whose perturbation gives this phenotype (1):
- nda3 (beta-1 tubulin): nda3-KM311 (amino_acid_mutation, Not assayed or wild type, microscopy) PMID:12546793
